# Utp6 (UTP6 small subunit processome component) (part 2 of 2)

Organism: Mus musculus
Source: TFLink, small- and large-scale evidence

Targets, continued:
Fbxo24, Serpinb6c, Rfx8, Ccar1, Prune2, Adar, Cuedc2, Zfyve19, Rgma, Prxl2a, Socs5, Eif2s3y, Nagk, Tlr3, Tctn3, Heatr5b, Purb, Mbip, Sh3bp1, Dennd2a, Sertad3, Elapor1, Foxred2, Hspe1, Nrp1,
Adad1, Fbxw9, Cetn4, Phlda2, Mrrf, Entrep3, Txlna, Ak3, Fam162a, Naa20, Nasp, Zfand2a, Ugdh, Rab8a, Nudt3, Pramel1, Scyl2, Sec11a, Gm16253, Fkbp4, Zfp646, Adsl, Atf6b, Epm2aip1, Gtpbp6,
Asph, Nptx2, Dennd2b, Dnajb6, Nkd1, Oxa1l, Lmbr1, Pde5a, Chd4, Atp5if1, Tmem270, Mcoln2, 1700069L16Rik, Wee1, Adamtsl5, Cyp20a1, A4galt, Dcst1, Slc16a13, Msrb1, Nmt2, Gm5475, Syn2, Tjap1, Tecr,
Pid1, Tdg, Ilrun, Snx10, Ccdc25, Hyi, Tmem167b, Crhr1, Relb, Msl3l2, Gdap1, Cdan1, Pou3f3, Pllp, Arl8b, Syngr2, Stxbp5, Tmem234, Nop9, Khsrp, Plagl1, B3gnt8, Lonp1, Dedd2, Usp48,
Lig1, Dand5, Dhrs7b, Il6st, Clns1a, Gadd45a, Ccnjl, Vps41, Atp5mc2, Gdi1, Tln1, Eif5a, Vps45, Rtl6, Rimkla, Rac3, Abcb7, Pkdcc, Pdgfc, Kif26a, Cops4, Sox12, Rbm18, Ifngr1, Snx22,
Matr3, Dctn3, Sack1g, Carns1, Pxk, Pcdh9, Pgghg, Rfx3, Cnn2, Etf1, Tbc1d24, Trap1, Stk35, Mtfp1, Ecel1, Elovl6, Ppp1r37, Cars2, Fam229b, Fbh1, Ubb, Chmp2b, Sox11, Oas1g, Hdac1,
Orai2, Ephx1, Chrna3, Pdcd7, Hycc2, Spag6, Cmc1, Mblac1, Pfkfb3, Ahsa1, Eif5a2, Lef1, Hacd2, Sorcs2, Hs2st1, Scara5, Tgfbrap1, Tomm40l, Pole3, Nthl1, Napg, Fem1a, Dsp, Paxip1, Tcf4,
Epha7, Tdh, Dnhd1, Kctd2, Gpatch2l, Bbs1, Bad, Susd1, Rpl21, Abraxas2, Ucn, Faah, Pde6d, Adamts6, Mrpl37, Irgq, Memo1, Pip4k2b, Pdgfra, Tipin, Ppp6r1, Zfp40, Fancd2, Zfp85, Cabin1,
Lrrc63, Cfdp1, Slc7a3, Cpe, Crebl2, Zfp27, Pknox1, Mobp, Hoxd8, Gna15, Birc7, Rec8, Aldoa, Srebf1, Cdk9, Ndufb2, Kiaa1522, Fignl1, Tnik, Pou2f1, Pax6, Dyrk4, Nat8f4, Psmg3, Soat2,
Cnot11, Zfp664, Sox30, Cryba2, Apip, Mkx, Piezo2, Arl4d, Tk2, Thrap3, Rrp1b, Ubtd2, Cacnb1, Nelfa, Acaa1a, Fdx1, Fbxw8, Rpl13a, Cplx3, Moap1, Uba2, Arhgap12, Ctsc, Hoxc4, Egln3,
Ssrp1, Arf5, Poc5, Sult5a1, Anln, Poldip2, Ttc8, Agap3, Gad1, Zfp444, Kank1, Sil1, Casp8, Phpt1, Plec, Abhd4, Fmn1, Wnt16, Mtif3, Rexo4, Jmjd7, Pak1ip1, Zc3h7a, Zfp958, Hcn3,
Tiparp, Prmt6, Cdkal1, Cers2, Adam5, Pacsin2, Cdca5, Suds3, Ppil2, Lbhd1, Ephb2, Kcna3, Rpl30, Rbpjl, Wrap53, Rps13, Tnks2, Wdr83, Ppp1r36dn, Qng1, Ift52, Bdh1, Hsdl2, Rap2a, Agbl3,
Lix1l, Slc27a1, Mtus1, Nkx3-1, Dhx32, Fam171a2, Dpysl3, Slx4, Ndufb9, Crygn, Stmn2, Wfs1, Tcp11l2, Srebf2, Sephs2, Wif1, Ncdn, Fem1c, Tmem42, Dnajc2, Poc1b, Invs, Ints5, St7, Zfp455,
Sinhcaf, Natd1, Sptlc1, Fam168b, 4930524J08Rik, Tada2a, Snx33, Xrn1, Ildr2, Cdk15, Nckap5l, Fbxo27, Il20ra, Ednra, Tafa4, Ankrd13c, Smpd1, Ankrd35, Tomm22, Rgmb, Cd244a, Taf11, Rgs16, Edf1, Hormad1,
Tmem151a, Abcg2, Trpv4, Acad12, Ubxn2a, Ung, Xpo5, Ralbp1, Cnot6l, Otos, Gcfc2, Slc9a5, Armcx5, Ppip5k1, Cog2, Stx4a, Rita1, Eno1, St14, Zfp329, Alyref2, Lyar, Serp2, Pgam5, Cpm,
Zfp428, Crmp1, Fndc3a, Ipo13, Slc8a2, Slc25a42, Ints13, Col27a1, Erlin2, Becn1, Slc23a4, Catsper2, Ice1, Tspan31, Hccs, Sowahc, Sae1, B230307C23Rik, Msi2, Mical2, Cfap20, Rbck1, Mthfr, Nup35, Gm28042,
Mthfd1, Atp2a3, Mta3, Zfp971, Rint1, Rfx4, Rnf216, Snapc2, Grb2, Ankrd9, Kdm1a, Slc39a3, Ube2d3, Zfp668, Fibp, Pdcd4, Wdr18, Xbp1, Tsc1, Hrh3, Fam241b, Supv3l1, Spaca6, Lcp1, St8sia3,
Eef1akmt1, Wdr45b, Ppp1r3b, Fbxl2, Dock7, Rangrf, Abhd11, Glud1, Klhdc2, Mettl15, Ankle1, Pak4, Lfng, Lmbrd1, Usp49, Khdc4, Aldh1a3, Snx25, Cdv3, Snrpd2, Ppcs, Fkbp15, Pik3c2b, Cenpn, Myc,
Kdf1, Ppia, Ak1, Foxf2, Zfp738, Efhd2, Zfp148, Mnmip1, Hecw2, Srrm1, Sox8, Kcnb1, Snx32, Prmt2, Anks1, Kptn, Txndc9, Dzip3, Tmem135, Slc7a14, Kmt2b, Unc5c, Ints12, Selenov, Aasdh,
Tnrc18, Txnl4a, Prr19, Pla2g1b, Ppih, Cluh, Orc3, Strn4, Smyd2, Fiz1, Ca2, Coa5, P2ry6, Foxp2, Prxl2b, Cacna1a, Ninj1, Hmbox1, Prx, Slc6a9, Kdm5b, Lypla2, Trim62, Ankrd37, Coq2,
Dph1, Ciapin1, Esrp1, Cept1, Gskip, Atp6v1g2, Taf9, Tbx3, Lyrm7, Vps37c, Gpank1, Ptpn18, Nbdy, Igsf11, Galk1, Ascc2, Plin3, Fam169b, Arhgef37, Twf1, Gsk3a, Eif3c, Kbtbd12, Rufy3, Ly6g6e,
Pdss2, Dusp19, Rtel1, Ezh2, Aida, Arf6, Ppp1cb, Shld2, Mc5r, Eci2, Cdk2ap1, Slc30a2, Gtpbp2, Spc25, Dusp6, Bbs10, Mtco1, Lrr1, Ptpn21, Zkscan6, Dtnb, Slc9a1, Zfp503, Nuak2, Zfp362,
Sqstm1, Pde4a, Flnb, Npm3, Etv4, Mipol1, Ppp1r3f, Scap, Rccd1, Dynll2, Bok, Terf2ip, Scly, Eef1akmt2, 1810010H24Rik, Ttc38, Sbno1, Rnd3, Gli1, Akr1a1, Wipi2, Mia3, Ttc1, Pomk, Kxd1,
Pcmt1, Hmga2, Kpnb1, Lrrc8d, Brd8, Tbc1d14, Dhx35, Zfand1, Sipa1l3, 4933406P04Rik, Ddost, Ift54, Igfals, Nav2, Polr2d, Lars2, H2ac11, Pard6b, Fryl, Shroom2, Trmt10b, Cic, Slc39a14, Mnat1, Ctdsp2,
Uqcr10, Ptrh1, Dcp1b, Palm, Tcerg1, Slc2a3, Tmem11, Plxna3, Lamb2, Brpf1, Pax7, Zfp839, Asns, Rbm41, Zkscan17, Slco3a1, Irf2bpl, Myadm, Fbxl19, Adgrg5, Pgk1, Ndufab1, Zbtb39, Dock8, Dner,
Abca14, Utp15, Mcf2l, Prorp, Gpt2, Ankrd28, Dusp13, Atxn1, Map3k1, Cnga3, Cdc37l1, Cbr3, Ndn, Proser3, Urod, Clcn3, Tmcc2, H2bc22, Carnmt1, Sptssb, Cldn23, Fgf4, Lztfl1, Chd7, Gak,
Naa25, Mrpl12, Arpc3, Utp25, Dapk1, Nr4a1, Kdr, Dlgap3, Clcf1, Ube2r2, Foxp1, Olfml2a, Vcan, Ap4b1, Grk6, Cog6, Ptprn, Ptp4a3, Cdyl, Selenok, Mov10l1, Kiaa0100, Marf1, Glul, Nectin3,
Hbegf, Cripto, Zfp169, Cpeb3, Dnaaf11, Pak1, Ankrd16, Peli2, Gm11175, Ahsa2, Zfp398, Rps17, Gm10801, Ubald1, H1f3, Ptcd2, Zfp606, Uqcrh, Tmem74b, Hook1, Hist1h2ap, Agrn, Abcf2, Msi1, Gjb5,
Zfp526, Tbc1d31, Impact, Nop56, Det1, Drc10, Akr1c19, C2, Mad1l1, Ndor1, Rfk, Bub1b, Mterf3, Rpl39l, Hcrtr1, Nedd8, Nanos1, Plxna2, Cldn12, Pear1, Nfia, Axdnd1, Josd1, Myt1l, Slc30a9,
Galnt11, Zyg11a, Spsb2, Slc35e3, Aamp, Poln, Hmgcll1, Klf10, Trim34a, Xaf1, Fgf15, Crhr2, Cox6c, Trmt6, Plcd3, Homer1, Rock2, Xpo6, Nup133, Pramel12, Glrx2, Cdk5r2, Kif1c, Itsn1, Rps16,
Prpf6, Spata33, Gm17349, Senp8, Pik3r2, Dmxl1, Nbr1, Hmgn2, Adss1, Pacsin3, Prpf38b, Nmral1, 2210418O10Rik, Creb3, Rnf13, Sin3b, Mcph1, Zmynd8, Vpreb1a, Zfp516, Rbm47, Il3ra, Gspt1, Mycbp2, Fbxo22,
Reps1, Mpp3, Ggh, Tatdn3, Metap2, Snrpb, Rps6kb2, Prkce, Pemt, Lap3, Tmem219, Nkx2-9, Raf1, Coro1b, Fancc, Zfp865, M6pr, Cd59a, Topaz1, Atp7a, Prmt8, Coro1c, Mroh7, Pmm1, Atp5po,
Hdhd2, Atg2b, Uap1l1, Rpl14, Mrps12, Repin1, Ckap5, Manbal, Ptpn3, Rwdd4a, Phf5a, Rhog, Yipf3, P2ry2, Pnma2, Csnk2a2, Hcn2, 1500011B03Rik, Irag2, Txnip, Prl2c3, Gm21992, Bcap29, Zfp809, Paqr5,
Ddit4l, Ttf2, Calb2, Trappc11, Kank4, Tmem62, Clca4b, Orai1, Pip5k1a, Tcf3, Septin8, Tomm7, Edem3, Pi4k2a, Slc11a2, Aldh9a1, Zfp524, Sdhb, Rusc1, Zfp354a, Sptbn1, Flrt2, Iqsec1, Zfp677, Jakmip2,
Adamts20, Caprin2, Cd2, Ighv1-67, Sec14l1, Zmynd12, R3hcc1l, Ogfod1, Utp20, Zfp961, Syt15, Mecp2, Cd9, Ss18l2, Hbp1, Ppil1, Samd15, Kcnn2, Selenbp1, Fev, Plekhg1, Tmem256, Carf, Otx1, Cul4b,
Fgf9, Wdr70, Slc35c1, Shc2, Chmp6, Tpr, Vps13b, Bmi1, Steap1, Tssk6, Kifc2, Rsrc1, Timm22, Rex1bd, Spop, Dpf1, Rpap1, Tmem178, Blzf1, Vdac1, Rps6kc1, Gstp1, Msh4, St8sia5, Ptrh2,
Ldaf1, Atp6v0a4, Npdc1, Noazfp, Kirrel1, Nat9, Hnrnpul1, Syt7, Nxf1, Impdh2, Scml2, L3mbtl4, Rwdd2a, Tmem70, Me2, Tnfrsf9, Csf1, Aire, Rdm1, Ccdc116, Zcchc14, Brca2, Tnfrsf1b, Nfkbiz, Zfp975,
D8Ertd738e, Wdr24, Zfp707, Shisal2a, Cdc42bpa, Tpm2, Fam89a, Ap1s1, Rpap3, Trav12-3, Snx30, Hspa1a, Rcc2, Palm3, Lrrc57, Npepps, Cst3, Cep170b, Gjb3, Tm7sf2, Nppc, Gm10644, Rabggtb, Eif5b, Irx2,
N4bp1, Gmds, Mc1r, Mmaa, Ccl25, Lnx2, Tsnax, Bspry, Egln1, Krt86, Bbx, Cdca4, Tmem120b, Erh, Tmem203, Smarcd2, Bbc3, Incenp, Rnd1, Sox17, Rbbp7, Bcl6, Tspan13, Tamalin, Daw1,
Urm1, Cdc27, Cab39, Spata6, Ncam1, Trim14, Mrps31, Vim, Metrn, Flywch2, Nipbl, Atp6v1a, Ppargc1b, Tob2, Hsd17b2, Nectin1, Polr2e, Cspp1, Polr2i, Nell2, Manba, Tbc1d16, Prkag2, Dera, Dbf4,
Stx3, Bud23, Unc5b, Cenpc1, Hemk2, Ptch1, Bcat1, Rap1gds1, Gstcd, Arcn1, Cpeb1, Rpain, Pdp1, Gm20695, Zfp566, Irx5, Mdh2, Ankrd52, Ap1m1, Shisa5, Naa12, Iqcg, Bst2, Poglut1, Tnpo1,
Rerg, Ap2s1, Malsu1, Tssk3, Urgcp, Cops7b, Setx, Gtpbp10, Casp8ap2, Zfp229, Nsun6, Prima1, Scarb1, Notum, Dok1, Katnal1, Zfp942, Chka, Zfp991, Grb14, Mgat5b, Tmem161b, Caap1, Nkx2-2, Nf2,
Rgs10, Sufu, Padi6, Ephb4, G3bp2, Ino80d, Slc43a3, Ngdn, Kyat1, Pbrm1, Tab2, Gm42791, Gtf2i, Pds5b, Rab3gap2, Wdr41, Fam193b, Mettl14, Mms19, Alg13, Lad1, Pogk, Pcdhb6, Mex3a, Zfp608,
Tomm70a, Plekho2, Pkn1, Wdr27, Akap8l, Ap3d1, Rbm4b, Smg7, Meis1, Igf1r, Ush1g, Dynll1, Tmed6, Llph, Col6a2, Wdr62, Pnpt1, Atp12a, Eif2ak4, Tysnd1, Tmc6, Dmac2, Phip, Gpc6, Rhpn2,
Plekha1, Dclre1b, Mdh1b, Dnpep, Lpcat4, Vps52, Pou4f2, Fam222a, Cd164, Dmap1, Cdc16, Hs3st6, Ern1, Ankrd54, Nfs1, Atf7, Ehd3, Mrps7, B4galt1, Slc72a1, Zbtb14, Mrps17, Oxsr1, Hibch, Aimp2,
Trim56, Ccnk, Lhx4, Gle1, Ocrl, Itgav, Cand1, Fgfr1, Wdr11, Abce1, Mtrf1l, Npc2, Mtnap1, Uck2, Parn, Prss48, Zkscan1, Lancl2, Negr1, Stox2, Uap1, Map3k20, Satb1, Cryzl2, Bzw1,
Itga9, Coxfa4l3, Rab11fip1, Tmem120a, Mpv17, Kif11, Sumo2, Prss36, Ptk2b, Ccdc177, Ccdc77, Mbd2, Arl15, Spata22, Golm1, Slc2a6, Timp3, Mbnl1, Ppara, Slc14a1, Rab3il1, Nkiras1, Acot7, Abcc5, Tigar,
Fis1, Ocel1, Osgepl1, Ppp1r15b, Gnpnat1, Lamc1, Ciao3, Prr14l, Catsperg1, Gpx4, Snx15, Zfp512b, Dnph1, Nit1, Crxos, Stk36, Atp9b, Etnk1, Rpusd1, Ctxn2, Rsrc2, Trp53inp1, Hnrnpdl, Tecpr2, Ripor1,
Bcar1, Eif2ak2, Toe1, Nup153, Gng3, Micos13, Lgi2, Plekhh2, Psmd1, Recql4, Ube2v1, Nectin2, Oaz1, Dbt, Nudt22, Bclaf3, Hscb, Zfp764, Luc7l, Sptan1, Ndufaf7, Shisa2, Bccip, Kif7, Wdr36,
Stc2, Prelid3b, Mdga1, Ap3b1, Rpl18a, Zswim4, Lrrc8a, Mrfap1, Psmb5, Acaca, BC025920, Ensa, Wrn, Ypel3, Mrpl48, Elof1, Sec24c, Kif26b, Klhl22, Ift25, Mtr, Bptf, Wdr86, Scfd2, Tsga10,
Zscan21, Rfx7, Amz1, Afg2a, Vgf, Adgra2, Rassf5, Dpep3, Hacd3, Ahnak, Eno2, Adamts2, Adamts19, Sgcd, Cdk5rap3, Lrmda, Phlda1, Mib1, Usp36, Slc27a3, Phyhd1, Mrpl10, Zfp316, Ankhd1, Kctd15,
Ccne1, Hmg20a, Hap1, Pmepa1, Tm2d1, Rnf166, Mapt, Stk24, Psmd12, Cdk4, Akap11, Pard3b, Trmt1, Nadk2, Spin1, Rpl12, Apobec1, Mtx1, Ganab, Tph2, G3bp1, Atic, Mfsd6l, Ank2, Mrpl49,
Sos1, Necab2, Vwc2l, Slc25a14, Parvg, Foxd1, Ddhd2, Poc1a, Cfap54, Slc41a2, Pdzrn3, Tmem106c, Nt5dc3, Zfp423, Grik2, Cbfa2t3, Fanci, Hmmr, Tmem232, Actn2, Hnrnpa1, Grb7, Rnf182, Scyl1, Opa1,
Ppp1r10, Col5a3, Ift57, Flvcr1, Or52n4, Rpl7, Pidd1, Tceanc2, Rims2, Efcab3, Slc60a2b, Slc48a1, Zfp523, Nol9, Stox1, Plcb4, Ttll12, Homer3, Adck5, Kifc5b, Prelid1, Med6, Tmem186, Taldo1, Tcf12,
Rnd2, Arrdc4, Txndc16, Cage1, Pced1a, Pigg, Ubr2, Bloc1s3, Ark2c, Adgra3, Actg1, Sall4, Papola, Mcm10, Pan2, Nrm, Amotl2, Paf1, Uxt, Hic1, Slc29a3, Dgcr2, Lmnb1, Slc25a25, Ccdc157,
Atp6v1c1, Gm14393, Opa3, Smn1, Cdk6, 4930519P11Rik, Rap1gap, Rsl1, Phrf1, Mif4gd, Ppp1r42, Twnk, Slc20a1, Glra1, Fgfr4, Zfp598, Mrps33, Lypd1, Slc13a5, Plp2, Nucb1, Rnasel, Nip7, Zfp799, Fmnl1,
Ddx19a, Cdkn1b, Sfi1, Rbm43, Siah2, Smim29, Lemd1, Dffb, Ing1, Tyro3, Pbk, Ube2c, Kdelr1, Mtnr1a, Mtmr9, Gfpt2, Camkmt, Caps2, Pisd, Cpne9, Mov10, Kcnh6, Myb, Tatdn2, Ccno,
Rims3, Bend4, Edn1, Calm2, Ttbk2, Prdm11, Runx1t1, Pura, Ino80e, Atf6, Snap47, Kazald1, Ormdl1, Rpl27a, Diablo, Cyb5r1, Dnajc1, Nek11, Tmem39b, Chek2, Ptbp1, Sass6, Vma21, Ctcf, Idh2,
Tcte2, Lrrc41, Traf1, Mamdc4, Garnl3, Senp1, Stard7, Zfp605, Yju2, Tent5d, Zfp184, Gm3248, Actn4, Rnf169, Gm20458, Jrk, Cnot9, Spred2, Zbtb40, Man2c1, Sema6b, Rps8, Arhgap1, Satb2, Slc39a13,
B4galnt4, Cox4i1, Gnaq, Mpzl2, Kcng3, Carm1, Mepce, Stx11, Smim30, Vangl1, Cd2bp2, Azi2, Celsr3, Gmnn, Nle1, Cdk1, Hes1, Zfp94, Enho, Gm9978, Zng1, Plekhd1, Tnrc6b, Rassf7, Srcap,
Pex3, Slc6a6, Ccnyl1, Hsp90ab1, Atn1, Macroh2a1, Son, Ube2ql1, Mapk8ip2, Cyb561d2, Sfrp4, Mex3c, Lrrc9, Arpc4, Ormdl3, Lrrc3c, Vmp1, Ift122, Tll1, Nherf1, Nucks1, Hnrnpd, Zfas1, Ssh1, Mesd,
Ndufaf6, Gm10722, Lyrm2, Ndel1, Smpd4, Kdm5a, Rnf215, Ly6k, Adnp, Odf2, Dmd, Rreb1, Fuz, Tgds, Mpzl1, Zfp563, Tspan17, Dcun1d5, Pdcd6ip, Phf13, Borcs6, Cpxm1, Chd8, Tgfbr1, Myo9a,
Shc1, Prr15l, Aanat, Mpv17l2, Epas1, Agfg1, Gse1, Dyrk1a, Cdca2, Gm20715, Upf3a, Wdr93, Spire2, Wdr31, Dcun1d3, Nod2, Clcn7, Ggnbp2, Mims1, Zbtb46, Tgfb3, Irs2, Foxn4, Pkn3, Cyp4f13,
Sec31b, Sntg1, Nufip1, Pdzd2, Ctc1, Ei24, Mtmr1, Rnmt, Padi3, Cgrrf1, Rhpn1, Fbxo5, Ydjc, Dync2h1, Pabpn1, Gtf2f2, Rasd1, Zfp119b, Hmox1, Nipal2, Spring1, Ntn1, Ppp1r12a, Gng7, Ston1,
Ubap2l, H2-T23, Psmd2, H2bc4, Ferry3, Ywhah, Sar1b, Irf8, Shprh, Ccdc171, B3gnt5, Gm7008, Rfxank, Rmdn1, Pak6, Bacc1, Zbtb34, Dux, Mapkapk2, Zfp57, Ak6, Fbrsl1, Tmem131l, Nog, Stt3b,
Wfdc10, LTO1, Prr12, Mrm1, Bcl7c, Rab2b, Xpot, Cables1, Zfp672, Numbl, Calb1, Mavs, Zfp972, Zfp449, Uchl3, Nos1ap, Ptprr, Gemin7, Ugt8a, Fcmr, Kifbp, Washc4, Tcam1, Zfp385a, Uba1,
Mgat1, Ablim1, Tlcd3a, Lrp3, Crip1, Plekhm3, Setd5, Efcab9, Mrps5, Sgk1, Ak4, Zfp113, Etfdh, Fam163a, Polm, Brca1, Vps13d, Usp42, Emsy, Zswim3, Sympk, Omg, Neurog1, Ascc1, Kank3,
Gprc5c, Capsl, Fbxo6, Pts, Rpl41, 2010315B03Rik, Prpf31, Ncs1, Snd1, Psd3, Rps11, Abhd8, Dffa, 1700064H15Rik, Ccdc6, Sap25, Slc24a4, Tet2, Tmem141, Slc45a4, Igsf10, Syndig1, Pop4, Mrpl54, Cacul1,
Zmat5, Atxn2, Gpr137, Mrm3, Gucy1a2, Pxmp2, Fstl3, Trmt61a, Zfp65, Cacng3, Zbtb17, Tpd52l1, Ano8, Mettl2, Hspa1b, Lhx1, Cip2a, Drg2, Mrpl44, Acer2, Ccdc82, L3mbtl2, Cnst, Cilp2, Ivns1abp,
Racgap1, Adarb1, Hspa8, Erich2, Rnf26, Ticrr, Qars1, Usp21, Stag1, Ccdc192, Ppfibp1, Ppp1r2, Adam23, Med28, Spg11, Cdc42se1, B3galt4, Lgi4, Atp5mc3, Fermt2, Naprt, Gcdh, Mob1b, Tnpo2, Ttn,
Cnot4, Cep55, Arhgap44, Ddx27, Ndufa10, Uaca, Aldh4a1, Gpr137c, Nr1h3, Fyn, Cerkl, Nmnat1, Or4x6, H2ac23, Traf7, Prkar2a, Mrpl34, Gfra4, Chrna7, Dmac1, Padi4, Ubl5, Igfbp2, Maml1, Pdhx,
Noc4l, Kif14, Catsperd, Retreg1, Spry1, Tbrg4, Bclaf1, Cbx7, Sbk1, Acacb, Jak3, Smurf1, Kcnj6, Endog, Zfp689, Rangap1, Lrrc73, Wwc2, Cep41, Nacad, Mapre3, Zfp715, Rrp9, Cttn, Glb1l,
Pdxp, Dmrt1, Nradd, Lmo2, Asb15, Sox5, Crls1, Jak1, Pgm2, Tmem163, Stard4, Mbtps2, Nudt1, Ighv8-2, Kntc1, Ccdc126, Lrig3, Nuak1, Zfp995, Synpo, Usp30, Wls, Noc3l, Rab40c, Mettl5,
Nprl2, Zfp51, Selenoi, Ifrd1, Eif2b1, Pafah1b1, Rbm5, Hps4, Rnft2, Cxxc5, Snx4, Ing2, Adipor2, Hnrnph2, Aurka, Golph3, Sec24a, Zfp994, Flot1, Rln1, Asic3, Gps2, Hmox2, Wdtc1, Snx17,
Hdac10, Kctd7, Tcf7l2, Ranbp9, Mindy3, Cfap91, Cds1, Ddr1, Hspa4, Micu2, C2cd5, Katnip, Lrrcc1, Kiss1r, Hoxb5, Camta2, Gm28047, Pdlim5, Usp32, Zdhhc14, Akap1, Itga8, Nrp2, Zmynd19, Zfp82,
Gcsh, Frg2f1, Smarcal1, Uhrf2, Acot1, Nfasc, P2rx5, Tmco1, Sack1h, Tnk1, Larp4, Decr1, Oas1b, Tmem101, Ssna1, Pde9a, Dlx4, Arhgap19, Rev3l, Vipas39, Accs, Efna1, Rpl31, Ctnnd1, Brd3,
Dnaaf6, Ccpg1, Frat1, Kpna7, Adprh, Ccni, Dohh, Zfp771, Hipk1, Dmxl2, Prps1l3, Spred1, Ncoa4, Tox3, Vps36, Dusp14, Brap, Wwc1, Fam222b, Rufy2, Gadd45g, Garin1a, Far1, Cdk2ap2, Styxl1,
Shmt1, Uxs1, Emb, Pdgfrl, Prepl, Nodal, Hspb1, Pcp4l1, Atp1b3, Slc44a1, Zfpm1, St6galnac6, Zfpl1, Cenpe, Acy1, Appl2, Rrp36, Mob3c, Pak5, Asb7, Rnf2, Lrrc18, Tcp11l1, Fancm, Rundc3a,
Erp44, Myo10, Taok3, Rasl2-9, Pi4ka, Tbc1d15, Kdm8, Gtf2e2, Rrm2, Mamstr, Pthlh, Cdk14, Traf2, Wdr76, Kat6b, Pnpla8, Kyat3, Nars2, Hes5, Wdr25, Gins4, Rpl6, Eed, Psma3, Bag3,
Skic8, Cep70, C1galt1c1, Polr3gl, H2ac6, Ncf1, Cfap57, Calr, Plpp5, Stx6, Fbxo15, Ccnt1, Bdkrb2, Fyttd1, Atf2, Nudt4, Rnf135, Rbm34, Dst, Erg28, Vars1, Mrps26, Tbcb, Slc22a4, Disp3,
Rps15a, Fam53b, Prkar1a, Sem1, Pex12, Ece1, Vmac, Ccdc50, H2bc21, F5, Zer1, Ctsd, Atp5f1c, Washc5, Ccdc83, Dnah7c, Scamp2, Txndc12, Bmpr2, Ccne2, Puf60, Hnrnpf, Vps16, Nr4a2, Pate2,
Adgre5, Adora1, Samd4, Cnpy2, Rabl6, Zbtb49, Smad7, Zfand5, Tcta, Brd10, Carhsp1, Ccnd1, Zkscan8, Rictor, Tgif2, Nnmt, Isy1, Sgtb, Ankfy1, Anxa2, Sirt1, Sf3b4, Kcnc2, AU040320, Exosc4,
Wsb2, Kcnt1, Ahdc1, Slc9a7, Actb, Tgfbr3l, Kcnq3, Cyct, Per2, Stx1a, Id4, Add1, Coro6, Cdk5r1, Comt, S100a11, Polr2l, 1700010I14Rik, Smc1b, Fcho2, Znrf2, Mtmr12, Gm5617, Ypel1, Snca,
Dcaf10, Hic2, Armh3, Olfml3, Cyfip1, Ttll6, Llgl2, Ufsp2, Ankrd13a, Sap30bp, Romo1, Gm5113, Hsbp1, Jarid2, Atrn, Ntan1, Zbtb42, Vta1, Uqcrc1, Tnfrsf8, Mterf2, Sypl1, Zmat4, Tent4a, Zfp68,
Coasy, Zranb3, Fosb, Smarca4, Hck, Larp1, Pgm2l1, Acad10, Eif4e, Slc25a12, Osbpl7, Tsfm, Bace1, Fkbp9, Vps53, Stum, Brdt, Rab26, Xpo4, Ubqln1, Ccdc106, Gm19426, Brinp3, Mrps21, Armc3,
Ucp2, Cited2, Rab11fip2, Erbb4, Stk16, Eva1b, Haghl, Zbtb24, Zfp90, Pfkfb2, Nr2f6, Ctsl, Tnfrsf12a, Ythdf2, Clk2, 2610318N02Rik, Dcp2, Insig1, Dlg1, Irak3, Fgfr2, Cep43, Oma1, Slc39a8, Pinx1,
Gm10718, Tab1, Eme1, Zc2hc1a, S100a6, Arap1, Rps2, Pfkfb4, Ap2b1, Mcm7, Pdcd5, Zbtb8b, Rpl34, Snrpa1, Rnasek, Zfp937, Zc3hav1, Nefm, Pim3, Arl6ip1, E2f3, Gna11, Nbea, Gm3336, Cipc,
Nit2, Dpy30, CN725425, H2ac15, Efhd1, Prpsap2, Suox, Otud6b, Dbp, Syk, Serpinb9, Cfap251, H2-T5, Rufy4, Dnah11, Ubxn4, Ptpn23, Fosl2, Pdxk, Csnk2a1, Rars2, B3gat2, Csgalnact1, Sec31a, Dnajc14,
Patl2, Hdac7, Rxylt1, Rnf43, Pnpla7, Dip2b, Asb16, Ccdc66, Paip2, Prdm6, Bnc2, Mpp7, Vac14, Fxyd4, Stk25, Psmb2, Abca3, Ttc13, Gda, Snrpd3, Apaf1, Nav1, Polr3e, Mmp23, Zbtb7c,
Cbx4, Arid5a, Svil, Cct4, Mettl13, Wdr4, Ccdc186, Meiosin, Nosip, Hmgxb4, Ets1, Lrp6, Adgrb1, Ppm1d, Ubr4, Cwc25, Best1, Apc2, Slc9a8, Ccna1, Htr5a, Snapc3, Mrm2, Aadat, Cmas,
Sp1, Snf8, Nanog, Mars1, Dop1a, Agpat1, Tpgs1, Ints9, Rab5c, Rnf8, Map1lc3a, Mfsd11, Cit, Tm2d2, Tubgcp5, Sertad1, Mtor, Srr, A730061H03Rik, Tmem208, Tlk2, Shoc2, Paics, Gal3st4, Zfp251,
Npr2, Armc9, Thoc7, Nop58, Mn1, Hat1, Ube2j2, Kbtbd7, Tmprss13, Commd3, Slu7, Eif3i, Osbpl10, Loxl3, Gpcpd1, Npas2, Btc, Pfdn2, Cacnb3, Caskin2, Ccdc14, Gorasp2, Zfp617, Fntb, Lif,
Krt18, Cibar1, Dhrs1, Rnf157, Eif1a, Pdcd11, Fgfr1op2, Bicd1, Pde7b, Gan, Eid2b, Bod1l, Gca, Midn, Rnf4, Nprl3, Prpf39, Tmbim4, Pla2g10, Abca8b, Atp11a, Tyw5, Clgn, Arl4c, Aasdhppt,
Asb3, Ca3, Orc2, Sdc4, Kif5c, Prdm14, Spata7, Ccbe1, Fbxo44, St3gal2, Rpl36a, Trnau1ap, Rcan1, Sgce, Kdm2b, Epha2, Cdc26, Ccdc40, Scg2, Pcdhb22, Anks1b, Rprd2, Polr1d, Xpnpep1, Ttc28,
Rara, Nova1, Rcor1, Gaa, Alpk3, Eif5, Echdc3, Ube2t, Gtf2h1, Sat2, Kazn, Coa4, Sod2, Dnase2a, Cnih2, Snrpb2, Cers5, Trim41, Rrm2b, Ncapg, Abcg1, Pcbp2, Ppp2r3c, Gdpgp1, Cpt2,
Nkd2, Ssb, Ccdc159, Hyal2, Fam221b, Ehd2, Crip2, D630045J12Rik, Zfp574, Ubac2, Zfp949, Tdrd12, Tmub1, Capn15, Yy2, Cntnap5c, Ufl1, Lpcat1, Map3k14, Mpv17l, Tubg1, Wdr38, Rbm4, Ifnar1, Eif4g2,
Pard3, Spata3, Msh2, Rbm3, Lrrd1, Bod1, Eif2b3, Pigz, Snn, Nlrc3, Nfkbil1, Spata13, Rpl8, Maco1, Cbx5, Golga3, Wasf2, Gm42688, Wdfy2, Iba57, Slc60a2a, Ccdc30, Txnrd2, Csgalnact2, Tmem63b,
Lrrc42, Derl3, Wdr82, Hnrnpr, Dip2c, Plxna4, Acbd4, Ccn4, Duox2, Rnf44, Slc35b1, Mpped2, Cdk7, Rnf6, Kcnab3, Sesn1, Neurod4, Pipox, Syf2, Polr1c, Cyb561d1, Yipf2, Slain2, Yy1, Tbl2,
Rab27b, Klhdc10, Cadps2, Gsc, Timm21, Ptprm, Spata16, Pomgnt2, Golga4, Rad54l2, Kcnj8, Ldhb, Efnb2, Ccdc136, Zc3h6, Atxn7l3, Lamp2, Ghsr, Tex12, Dhx36, Eef1a1, Cyrib, Kat2a, Gpatch11, Pdcd2l,
Pcdhga9, Herpud2, Grtp1, Ak8, Gm43720, Gm9925, Slc25a16, Bola1, Elovl1, Plekhg4, Myo1h, Gm42878, Fundc2, Nfix, Pank1, Pnrc1, Gpaa1, Zbtb8os, E2f6, Acp5, Sun1, Plch2, Isoc2b, Tnfaip2, Zbtb48,
Rnf167, Scg3, Inppl1, Unkl, Creb1, Cdc25b, Ttc12, BC034090, Unc5a, Lman2, Pink1, Bpifb5, Sf3a3, Zgrf1, Dctn4, Sacs, Ndufa11, Baiap2l1, Atp5me, Slmap, Prdx1, Edar, Cenph, Bend6, Thsd4,
Mrpl51, Dgkh, Large2, Glce, Map2k2, Foxk2, Frmd5, Prr23a3, Mat2b, Pafah2, Ubr5, Ncor2, Rpp25l, Lrrc27, Sys1, Fndc11, Foxn3, Megf9, Cfap65, Zscan2, Sirt7, Zmpste24, Plekhb1, Sdf2l1, Aurkaip1,
Serp1, Ppfia3, Arpc1b, Sult4a1, Ipo11, Zfp974, Tacc3, Dnai2, Spdl1, Sall2, Btbd18, Cpt1a, Kcnip4, Sfswap, Aak1, Ttll3, Slc35d3, R3hdm4, Ccdc68, H3c2, Ptprs, Mrps2, Nme1, Cbln3, Stk32a,
Gla, Lsr, Hoxd13, Slc25a11, Zfp260, Gdpd1, Pacsin1, Ptprd, Cyp4f17, Ccsap, Naa38, Atp5mc1, Echdc1, Tmem8b, Thoc1, Jmjd6, Oprm1, 2310057M21Rik, Baiap2, Sart1, Pald1, Mansc1, H1f4, Ifit2, Zc3h12a,
Ccdc117, Mrpl18, Ipo4, Pmm2, Rft1, Pir, Nrg4, Rtcb, Ppid, Aph1b, Rgp1, Dcp1a, Cxcl3, Lsm8, Lrp1, Wdr47, Cfap410, Cntrob, Wtap, Spats1, Plcl1, Apba1, Grin2c, Sirt6, Slc4a5,
Acan, Golm2, Prdx6, Med31, Cops3, Tbl1xr1, Foxo3, Zranb2, Set, St3gal6, Gm11116, Fam161a, Ccm2, C1ql4, Eif2a, Zfyve27, Washc1, Dicer1, Faap100, Mosmo, Pard6a, Ywhab, Map2k7, Magoh, Tzmp1,
Zzef1, Suz12, Hspb9, Zcchc7, Pygb, Ccdc71l, Fen1, Lrrc49, Jhy, Trim28, Rad23a, Arhgap17, Art5, Pclaf, Gatd3a, Znrf3, Get3, Pkib, Yeats4, Uck1, Ints4, Rgs9, Zfp346, Synpr, Cul7,
Fth1, Sox13, Dlgap5, Tmem266, Rps15, Sart3, Gm21981, Scube3, Fam13c, Agap1, Rnf25, Prkca, Gpr108, Gprasp1, Slc60a1, Stard3nl, Supt20, Ap4m1, Epb41l4a, Echdc2, Zcchc8, Ptpa, B3gnt2, Dus1l, Ntrk2,
Ddx46, Pcdh18, Tmem69, Abcb8, Shfl, Ptger4, Pradc1, Kcnab2, Faap24, Tubgcp2, Mpz, Tmem50b, Slx4ip, Uqcr11, Gga1, Esyt3, Pitx3, Mief2, Ppp1r15a, Chst8, Mks1, Ly6g6c, Nt5m, Ncln, Top3b,
Jmjd8, Atosa, Gramd4, Actn1, Plekhg5, Nr1h2, Nsfl1c, Drg1, Krcc1, Rabgap1l, H3-3a, Nck1, Cbl, Pex16, Dph2, Med16, Lonp2, Orc4, Slc8b1, Mrps15, Map2k6, Rps19, Sox15, Tmem39a, Mal2,
Rbbp4, Dcaf11, Snrpa, Parp6, Rps18, Clip2, Dtx1, Adam19, Zfp422, Ing5, Myh10, Cep290, Gls2, Lzic, Ncbp1, Mafg, Marcks, Fkbp14, Abca5, Slc35h1, Map6d1, Pde8a, Gale, Pbx3, Lhpp,
A030005K14Rik, Irak2, Kcnk12, Wbp11, Lypd4, Arid2, Prickle4, Marchf5, Exoc7, Reep6, Zfp1003, Slc33a1, Gpd1l, Fxn, Pcnx3, Fanca, Rgs6, Kmt2a, Trim13, Adamtsl1, Trib2, Hspb6, Lrp2, Gm14418, Pik3cd,
Psmg1, Map3k5, Lrrc75a, Dlc1, Cebpzos, Efemp2, Btbd1, Ptges3, Zfp532, Rnf122, Cfap61, Aloxe3, Dact2, Man2b2, Cyb5r4, Csnk1d, Mettl26, Zfand2b, Ptpn5, Rragd, Rbp7, Gm20390, Tulp1, Chmp1a, Shcbp1,
Rps6ka5, Hspa1l, Stat6, Gnpda2, Mrps18b, Cstf3, Kcnj10, Rcc1, B4gat1, Dazap1, Rora, Selenof, Sh3gl2, Capn1, Rnf207, Rxrb, Abhd14a, Lrig1, Zfp74, G0s2, Zbtb7a, Rplp1, Slc35f6, Glyr1, Mecom,
Vapa, Thbs1, Itpkc, Nup107
